retinal pigmented epithelium
Danio rerio, ZFIN single-gene phenotypes, by affected structure or process

A monolayer of pigmented epithelium covering the neural retina; develops from the outer of the two layers of the optic cup.

Identifier: ZFA:0000144
Synonyms: pigmented epithelium; pigmented retina; pigmented retinal epithelium; PRE; RPE
Parent terms: is a anatomical entity; is a epithelium; part of retina
Aspect: zebrafish anatomy

Genes whose perturbation gives this phenotype (142):
- ahctf1 (AT-hook containing transcription factor 1): (increased size) ahctf1<ti262c/ti262c> ZDB-PUB-090406-2
- atp6ap1b (ATPase H+ transporting accessory protein 1b): (melanosome malformed) atp6ap1b<hi112Tg/hi112Tg> ZDB-PUB-081008-15; (malformed) atp6ap1b<hi112Tg/hi112Tg> ZDB-PUB-081008-15; (mottled) atp6ap1b<hi112Tg/hi112Tg> ZDB-PUB-991102-1; 9 more
- atp6ap2 (ATPase H+ transporting accessory protein 2): (disorganized) atp6ap2<p250/p250> (AB/TU) ZDB-PUB-120404-16
- atp6v0ca (ATPase H+ transporting V0 subunit ca): (malformed) atp6v0ca<hi1207Tg/hi1207Tg> ZDB-PUB-081008-15; (morphology) atp6v0ca<hi1207Tg/hi1207Tg> ZDB-PUB-080327-8; (quality) atp6v0ca<hi1207Tg> ZDB-PUB-060503-2; 2 more
- atp6v0d1 (ATPase H+ transporting V0 subunit d1): (physical object quality) atp6v0d1<hi2188bTg/hi2188bTg> ZDB-PUB-081008-15; (melanosome broken) atp6v0d1<hi2188bTg/hi2188bTg> ZDB-PUB-081008-15; (melanosome malformed) atp6v0d1<hi2188bTg/hi2188bTg> ZDB-PUB-081008-15; 7 more
- atp6v0e1 (ATPase H+ transporting V0 subunit e1): (decreased pigmentation) atp6v0e1<ucd6/ucd6> ZDB-PUB-170914-3; (has extra parts of type retinal pigmented epithelium inclusion body) atp6v0e1<ucd6/ucd6> ZDB-PUB-170914-3; (vacuolated) atp6v0e1<ucd6/ucd6> ZDB-PUB-201002-189
- atp6v1e1b (ATPase H+ transporting V1 subunit E1b): (physical object quality) atp6v1e1b<hi577aTg/hi577aTg> ZDB-PUB-081008-15; (translucent) atp6v1e1b<hi577aTg/hi577aTg> ZDB-PUB-081008-15; (quality) atp6v1e1b<hi577aTg> ZDB-PUB-060503-2
- atp6v1f (ATPase H+ transporting V1 subunit F): (malformed) atp6v1f<hi1988Tg/hi1988Tg> ZDB-PUB-081008-15; (physical object quality) atp6v1f<hi1988Tg/hi1988Tg> ZDB-PUB-081008-15; (translucent) atp6v1f<hi1988Tg/hi1988Tg> ZDB-PUB-081008-15; 1 more
- atp6v1h (ATPase H+ transporting V1 subunit H): (malformed) atp6v1h<hi923Tg/hi923Tg> ZDB-PUB-081008-15; (translucent) atp6v1h<hi923Tg/hi923Tg> ZDB-PUB-081008-15; (quality) atp6v1h<hi923Tg> ZDB-PUB-060503-2; 1 more
- atxn7 (ataxin 7): (decreased pigmentation) AB + MO1-atxn7 ZDB-PUB-181118-11; (decreased area) AB + MO3-atxn7 ZDB-PUB-181118-11; (incomplete structure) AB + CRISPR1-atxn7 ZDB-PUB-181118-11; 1 more
- aus: (extends beyond retina) aus<t294> ZDB-PUB-990507-9
- bbs1 (Bardet-Biedl syndrome 1): (inclusion body increased amount) bbs1<ka742/ka742> (AB) ZDB-PUB-220315-8
- bbs2 (Bardet-Biedl syndrome 2): (microglial cell increased amount) bbs2<lri82/lri82> ZDB-PUB-201217-8
- blc: (decreased pigmentation) blc<th204b/th204b> ZDB-PUB-030812-5; (quality) blc<th204b/th204b> ZDB-PUB-060503-2; (degenerate) blc<th204b/th204b> ZDB-PUB-970210-32; 7 more
- bloc1s1 (biogenesis of lysosomal organelles complex 1 subunit 1): (melanosome immature) bloc1s1<ihb815/ihb815> ZDB-PUB-180118-13; (melanosome malformed) bloc1s1<ihb815/ihb815> ZDB-PUB-180118-13; (melanosome organization decreased process quality) bloc1s1<ihb815/ihb815> ZDB-PUB-180118-13
- blr: (decreased pigmentation) blr<tq262b/tq262b> ZDB-PUB-970210-32; (quality) blr<tx3/tx3> ZDB-PUB-060503-2; (quality) blr<tk12/tk12> ZDB-PUB-060503-2; 11 more
- bls: (quality) bls<tg306> ZDB-PUB-060503-2; (decreased pigmentation) bls<tg306/tg306> ZDB-PUB-970210-32
- bmp7b (bone morphogenetic protein 7b): (increased thickness) bmp7b<zf3599/zf3599> ZDB-PUB-220405-18
- bry: (quality) bry<tm111> ZDB-PUB-060503-2
- cav1 (caveolin 1): (morphology) WT + MO1-cav1 ZDB-PUB-070625-10; (disorganized) WT + MO2-cav1 ZDB-PUB-061227-25; (pigment granule movement quality) WT + MO2-cav1 ZDB-PUB-061227-25; 2 more
- cdc6 (cell division cycle 6 homolog (S. cerevisiae)): (nucleus increased size) cdc6<tsu4305/tsu4305> ZDB-PUB-171007-1; (nucleus increased area) cdc6<tsu4305/tsu4305> ZDB-PUB-171007-1
- cdh2 (cadherin 2, type 1, N-cadherin (neuronal)): (position) cdh2<r210/r210> ZDB-PUB-030307-7; (poorly differentiated) cdh2<m117/m117> (AB) ZDB-PUB-970210-22
- chm (CHM Rab escort protein): (atrophied) chm<ru848/ru848> (AB) ZDB-PUB-231002-154; (mislocalised) chm<ru848/ru848> ZDB-PUB-090106-39; (hypertrophic) chm<ru848/ru848> ZDB-PUB-090106-39; 11 more
- chsy1 (chondroitin sulfate synthase 1): (hyperplastic) WT + MO1-chsy1 + MO3-chsy1 ZDB-PUB-101209-19
- copz1 (coat protein complex I subunit zeta 1): (degenerate) copz1<hi528Tg/hi528Tg> ZDB-PUB-040708-1
- cot: (decreased pigmentation) cot<tv205b/tv205b> ZDB-PUB-970210-32; (decreased pigmentation) cot<tz264/tz264> ZDB-PUB-970210-32
- crb2a (crumbs cell polarity complex component 2a): (patchy) AB + MO3-crb2a + MO4-crb2a ZDB-PUB-080825-4; (poorly differentiated) crb2a<m98/m98> (AB) ZDB-PUB-970210-22; (patchy) crb2a<m98/m98> (AB) ZDB-PUB-970210-22
- ctsd (cathepsin D): (absent) WT + MO1-ctsd ZDB-PUB-110713-69
- cyp1b1 (cytochrome P450 family 1 subfamily B member 1): (decreased amount) umk1400Tg + MO3-cyp1b1 ZDB-PUB-170214-1
- dct (dopachrome tautomerase): (decreased pigmentation) WT + MO1-dct ZDB-PUB-201027-5
- dnmt1 (DNA methyltransferase 1): (dorsal region aplastic) WT + MO4-dnmt1 ZDB-PUB-061222-14; (dorsal region absent) WT + MO4-dnmt1 ZDB-PUB-091215-18
- dnmt3bb.2 (DNA methyltransferase 3 beta, tandem duplicate b.2): (ventral region absent) WT + MO1-dnmt3bb.2 ZDB-PUB-091215-18
- elovl4b (ELOVL fatty acid elongase 4b): (accumulation retinal pigmented epithelium lipid droplet) elovl4b<z210/z210> (AB) ZDB-PUB-240212-4
- epb41l5 (erythrocyte membrane protein band 4.1 like 5): (patchy) epb41l5<b781/b781> ZDB-PUB-080209-7; (patchy) epb41l5<b781/b781> ZDB-PUB-080825-4
- exoc5 (exocyst complex component 5): (decreased thickness) exoc5<sa23168/sa23168> (AB/TU) ZDB-PUB-210603-10; (has fewer parts of type retinal pigmented epithelium melanosome) exoc5<sa23168/sa23168> (AB/TU) ZDB-PUB-210603-10
- eys (EGF-like photoreceptor maintenance factor): (decreased thickness) eys<rmc101/rmc101> (TL) ZDB-PUB-210911-6; (decreased thickness) eys<rmc9/rmc9> (TL) ZDB-PUB-210911-6
- fad: (unpigmented) fad<tg14/tg14> ZDB-PUB-970210-32; (unpigmented) fad<tk224/tk224> ZDB-PUB-970210-32; (unpigmented) fad<tc7b/tc7b> ZDB-PUB-970210-32; 2 more
- gart (phosphoribosylglycinamide formyltransferase): (quality) gart<hi3526bTg> ZDB-PUB-060503-2; (decreased pigmentation) gart<hi3526bTg/hi3526bTg> ZDB-PUB-090706-19
- gdf6a (growth differentiation factor 6a): (increased size) gdf6a<s327/s327> ZDB-PUB-200422-127
- gjd2a: (increased thickness) gjd2a<fh437/fh437> ZDB-PUB-210605-2
- gle1 (GLE1 RNA export mediator): (cell death increased occurrence) gle1<hi4161aTg/hi4161aTg> (TL) ZDB-PUB-160228-2
- gpr143 (G protein-coupled receptor 143): (melanosome decreased amount) WT + MO1-gpr143 ZDB-PUB-150219-8; (decreased pigmentation) WT + MO1-gpr143 ZDB-PUB-150219-8
- hdac1 (histone deacetylase 1): (patchy) hdac1<hi1618Tg/hi1618Tg> ZDB-PUB-040920-6; (patchy) y1Tg + MO1-hdac1 ZDB-PUB-040920-6; (broken) y1Tg + MO1-hdac1 ZDB-PUB-040920-6; 2 more
- hmx1 (H6 family homeobox 1): (increased thickness) WT + MO1-hmx1 ZDB-PUB-121019-32
- hps1 (HPS1 biogenesis of lysosomal organelles complex 3 subunit 1): (melanosome decreased circumference) AB + CRISPR2-hps1 ZDB-PUB-250327-18
- hps4 (HPS4 biogenesis of lysosomal organelles complex 3 subunit 2): (melanosome decreased circumference) AB + CRISPR1-hps4 ZDB-PUB-250327-18
- hps5 (HPS5 biogenesis of lysosomal organelles complex 2 subunit 2): (melanosome decreased circumference) hps5<m454/m454> ZDB-PUB-130816-10; (melanosome immature) hps5<m454/m454> ZDB-PUB-130816-10; (melanosome decreased size) hps5<m454/m454> ZDB-PUB-130816-10; 12 more
- ivy: (decreased pigmentation) ivy<tp30/tp30> ZDB-PUB-970210-32; (decreased pigmentation) ivy<tm271a/tm271a> ZDB-PUB-970210-32
- kcnj13 (potassium inwardly rectifying channel subfamily J member 13): (phagocytic vesicle increased amount) kcnj13<td15/td15> ZDB-PUB-190309-2; (mitochondrion increased amount) kcnj13<td15/td15> ZDB-PUB-190309-2; (mitochondrion increased area) kcnj13<td15/td15> ZDB-PUB-190309-2; 1 more
- kes: (quality) kes<s546> ZDB-PUB-060503-2
- led: (decreased pigmentation) led<ts32/ts32> ZDB-PUB-970210-32; (unpigmented) led<ts32/ts32> ZDB-PUB-970210-32
- lhx2b (LIM homeobox 2b): (spatial pattern) lhx2b<tv42z/tv42z> ZDB-PUB-970210-35; (dislocated lens) lhx2b<tv42z/tv42z> ZDB-PUB-111012-3; (organization quality) lhx2b<tv42z/tv42z> ZDB-PUB-111012-3
- mab21l2 (mab-21-like 2): (disconnected) mab21l2<mw702/mw702> ZDB-PUB-150227-5; (disconnected) mab21l2<mw701/mw701> ZDB-PUB-150227-5; (mislocalised) mab21l2<au10/au10> (AB) ZDB-PUB-190501-7; 1 more
- mfrp (membrane frizzled-related protein): (absent) mfrp<mw78/mw78> ZDB-PUB-161222-1; (folded) mfrp<mw78/mw78> ZDB-PUB-161222-1
- mitfa (melanocyte inducing transcription factor a): (decreased pigmentation) mitfa<w2/w2> ZDB-PUB-160707-3
- mpc1 (mitochondrial pyruvate carrier 1): (decreased amount) TU + MO1-mpc1 ZDB-PUB-170412-6
- mrd: (unpigmented) mrd<tk68b/tk68b> ZDB-PUB-970210-32; (quality) mrd<tn215> ZDB-PUB-060503-2; (decreased pigmentation) mrd<ta229c/ta229c> ZDB-PUB-970210-32; 18 more
- mylipa (myosin regulatory light chain interacting protein a): (decreased pigmentation) mir<tm79d/tm79d> ZDB-PUB-970210-32
- ncstn (nicastrin): (melanosome decreased amount) ncstn<hi1384Tg/hi1384Tg> ZDB-PUB-190823-12
- nkl: (unpigmented) nkl<tm40/tm40> ZDB-PUB-970210-32; (decreased pigmentation) nkl<tm40/tm40> ZDB-PUB-970210-32
- nrl (neural retina leucine zipper): (apoptotic process increased process quality) nrl<hzu16/hzu16> ZDB-PUB-220305-14
- nsfb (N-ethylmaleimide-sensitive factor b): (has fewer parts of type melanocyte melanosome) nsfb<au18/au18> (AB) ZDB-PUB-151201-3; (decreased pigmentation) nsfb<au18/au18> (AB) ZDB-PUB-151201-3; (decreased pigmentation) nsfb<au13/au13> ZDB-PUB-151201-3; 3 more
- oca2 (oculocutaneous albinism II): (decreased pigmentation) AB + CRISPR2-oca2 ZDB-PUB-190306-15
- olfm1a (olfactomedin 1a): (discolored) WT + MO1-olfm1a ZDB-PUB-080801-19
- oui: (quality) oui<s312> ZDB-PUB-060503-2
- paics (phosphoribosylaminoimidazole carboxylase, phosphoribosylaminoimidazole succinocarboxamide synthetase): (quality) paics<hi2688Tg> ZDB-PUB-060503-2; (decreased pigmentation) paics<hi2688Tg/hi2688Tg> ZDB-PUB-090706-19
- pals1a (protein associated with LIN7 1, MAGUK p55 family member a): (patchy) pals1a<m520/m520> (AB) ZDB-PUB-080722-12; (poorly differentiated) pals1a<m227/m227> (AB) ZDB-PUB-970210-22; (patchy) pals1a<m227/m227> (AB) ZDB-PUB-970210-22; 4 more
- pard3ab (par-3 family cell polarity regulator alpha, b): (patchy) AB + MO1-pard3ab ZDB-PUB-040325-1; (patchy) AB/EKW + MO1-pard3ab ZDB-PUB-140822-1
- pard6gb (par-6 family cell polarity regulator gamma b): (morphology) pard6gb<s441/s441> ZDB-PUB-081001-10
- park7 (parkinson protein 7): (phagocytic vesicle increased amount) park7<ub2000/ub2000> ZDB-PUB-211230-3; (vacuole increased amount) park7<ub2000/ub2000> ZDB-PUB-211230-3; (composition) park7<ub2000/ub2000> ZDB-PUB-211230-3
- pax2a (paired box 2a): (closure incomplete) pax2a<tu29a/tu29a> ZDB-PUB-970812-9
- pep: (quality) pep<th204a/th204a> ZDB-PUB-060503-2; (decreased pigmentation) pep<tl23/tl23> ZDB-PUB-970210-32; (decreased pigmentation) pep<th204a/th204a> ZDB-PUB-970210-32
- pew: (unpigmented) pew<tm79b/tm79b> ZDB-PUB-970210-32; (decreased pigmentation) pew<tm79b/tm79b> ZDB-PUB-970210-32
- pitpnb (phosphatidylinositol transfer protein, beta): (distance retinal outer nuclear layer) AB + MO2-pitpnb ZDB-PUB-100621-10; (distance retinal outer nuclear layer) AB + MO1-pitpnb ZDB-PUB-100621-10
- pk: (melanosome absent) pk<two19/two19> ZDB-PUB-130605-17; (colorless) pk<two19/two19> ZDB-PUB-130605-17
- pmela (premelanosome protein a): (melanosome morphology) WT + MO2-pmela ZDB-PUB-150219-8; (unpigmented) pmela<th236a/th236a> ZDB-PUB-970210-32; (melanosome decreased amount) WT + MO2-pmela ZDB-PUB-150219-8
- pmelb (premelanosome protein b): (melanosome morphology) WT + MO1-pmelb ZDB-PUB-150219-8
- pol: (decreased pigmentation) pol<ty32b/ty32b> ZDB-PUB-970210-32; (decreased pigmentation) pol<ti224/ti224> ZDB-PUB-970210-32; (decreased pigmentation) pol<ty124d/ty124d> ZDB-PUB-970210-32
- pomgnt2 (protein O-linked mannose N-acetylglucosaminyltransferase 2 (beta 1,4-)): (disorganized) WT + MO1-pomgnt2 ZDB-PUB-120927-4
- popdc1 (popeye domain cAMP effector 1): (detached from retina) WT + MO1-popdc1 ZDB-PUB-140513-130
- prkci (protein kinase C, iota): (morphology) prkci<hi3208Tg/hi3208Tg> ZDB-PUB-040708-1; (patchy) prkci<m129/m129> (AB) ZDB-PUB-970210-22; (poorly differentiated) prkci<m129/m129> (AB) ZDB-PUB-970210-22; 5 more
- prps1a (phosphoribosyl pyrophosphate synthetase 1A): (decreased thickness) prps1a<la015591Tg/la015591Tg> ZDB-PUB-160720-9
- prss56 (serine protease 56): (increased thickness) prss56<re11/re11> ZDB-PUB-220315-30
- ptch2 (patched 2): (protruding) ptch2<tc294z/tc294z> ZDB-PUB-080519-2; (displaced) ptch2<au1/au1> ZDB-PUB-121130-16
- pun: (quality) pun<tl39/tl39> ZDB-PUB-060503-2; (decreased pigmentation) pun<tp219d/tp219d> ZDB-PUB-970210-32; (quality) pun<tk22/tk22> ZDB-PUB-060503-2; 3 more
- pup: (decreased pigmentation) pup<tm9a/tm9a> ZDB-PUB-970210-32; (quality) pup<tk62/tk62> ZDB-PUB-060503-2; (decreased pigmentation) pup<tk62/tk62> ZDB-PUB-970210-32; 4 more
- pycr1a (pyrroline-5-carboxylate reductase 1a): (structure) pycr1a<cy51/cy51> (AB) ZDB-PUB-190517-1
- qam: (unpigmented) qam<ty41/ty41> ZDB-PUB-970210-32; (unpigmented) qam<tf208/tf208> ZDB-PUB-970210-32; (unpigmented) qam<ta81/ta81> ZDB-PUB-970210-32; 3 more
- rab28 (RAB28, member RAS oncogene family): (phagocytic vesicle decreased amount) rab28<ucd8/ucd8> (TU) ZDB-PUB-200422-52; (autophagosome decreased amount) rab28<ucd7/ucd7> (TU) ZDB-PUB-220427-9; (phagocytic vesicle decreased amount) rab28<ucd7/ucd7> (TU) ZDB-PUB-200422-52
- rax (retina and anterior neural fold homeobox): (quality) rx3<t25181/t25181> ZDB-PUB-060503-2; (quality) rx3<s399/s399> ZDB-PUB-060503-2; (quality) rx3<t25327/t25327> ZDB-PUB-060503-2
- rdh12 (retinol dehydrogenase 12): (phagocytic vesicle increased size) rdh12<zf3693/zf3693> ZDB-PUB-210828-37
- rlbp1a (retinaldehyde binding protein 1a): (malformed) rlbp1a<zh8/zh8> ZDB-PUB-211022-43
- sacs (sacsin molecular chaperone): (decreased thickness) sacs<irc1/irc1> ZDB-PUB-250109-210
- sbl: (decreased pigmentation) sbl<to4/to4> ZDB-PUB-970210-32
- sec13 (SEC13 homolog, nuclear pore and COPII coat complex component): (basement membrane aplastic) WT + MO2-sec13 ZDB-PUB-130408-14; (hypertrophic) WT + MO2-sec13 ZDB-PUB-130408-14; (neuroepithelial cell disorganized) WT + MO2-sec13 ZDB-PUB-130408-14; 1 more
- sf3b4 (splicing factor 3b, subunit 4): (decreased thickness) sf3b4<hi1159Tg/hi1159Tg> ZDB-PUB-230602-36
- sgo1 (shugoshin 1): (apoptotic process increased process quality) sgo1<hu13334/hu13334> (TL) ZDB-PUB-220312-4
- slc24a5 (solute carrier family 24 member 5): (unpigmented) slc24a5<b1/+> + TALEN1-slc24a5 ZDB-PUB-120830-9; (color) slc24a5<b1/b1> (AB) ZDB-PUB-070513-16; (quality) slc24a5<b1/b1> ZDB-PUB-060503-2; 15 more
- slc45a2 (solute carrier family 45 member 2): (quality) slc45a2<tm83a> ZDB-PUB-060503-2; (decreased pigmentation) slc45a2<tf31/tf31> ZDB-PUB-970210-32; (unpigmented) slc45a2<tf31/tf31> ZDB-PUB-970210-32; 26 more
- slc7a14a (solute carrier family 7 member 14a): (decreased amount) WT + MO1-slc7a14a ZDB-PUB-200111-7
- sll: (decreased pigmentation) sll<tu43/tu43> ZDB-PUB-970210-32
- smarca4a (SWI/SNF related BAF chromatin remodeling complex subunit ATPase 4a): (broken) smarca4a<a50/a50> (AB) ZDB-PUB-140318-13; (cell has fewer parts of type retinal pigmented epithelium melanosome) smarca4a<a50/a50> (AB) ZDB-PUB-140318-13; (melanosome displaced) smarca4a<a50/a50> (AB) ZDB-PUB-140318-13; 2 more
- smarcc1a (SWI/SNF related BAF chromatin remodeling complex subunit C1a): (decreased pigmentation) WT + MO4-smarcc1a + MO5-smarcc1a ZDB-PUB-230422-49; (decreased pigmentation) smarcc1a<sk29/sk29> ZDB-PUB-230422-49
- spe: (quality) spe<tq213a> ZDB-PUB-060503-2; (decreased pigmentation) spe<tq213a/tq213a> ZDB-PUB-970210-32
- stra6l (STRA6-like): (decreased thickness) stra6l<muz97/muz97> ZDB-PUB-180504-9; (decreased thickness) stra6l<sa10706/sa10706> ZDB-PUB-171128-15; (melanosome decreased amount) stra6l<muz97/muz97> ZDB-PUB-171128-15; 1 more
- suv39h1a (SUV39H1 histone lysine methyltransferase a): (dorsal region aplastic) WT + MO1-suv39h1a ZDB-PUB-061222-14
- terf2 (telomeric repeat binding factor 2): (structure) terfa<hi3678Tg/+> ZDB-PUB-080826-21
- tert (telomerase reverse transcriptase): (decreased thickness) tert<hu3430/hu3430> ZDB-PUB-130709-19
- tfap2a (transcription factor AP-2 alpha): (protruding) WT + MO2-tfap2a ZDB-PUB-090819-12; (mislocalised) WT + MO2-tfap2a ZDB-PUB-090819-12
- tfec (transcription factor EC): (color) tfec<vc60/vc60> ZDB-PUB-200617-10
- tyms (thymidylate synthetase): (quality) tyms<hi3510Tg> ZDB-PUB-060503-2
- tyr (tyrosinase): (unpigmented) tyr<to102/to102> ZDB-PUB-970210-32; (decreased pigmentation) tyr<to102/to102> ZDB-PUB-970210-32; (quality) tyr<to102> ZDB-PUB-060503-2; 18 more
- unm_b286: (quality) unm_b286<b286> (AB) ZDB-PUB-060503-2
- unm_m164: (quality) unm_m164<m164> (AB) ZDB-PUB-060503-2
- unm_m179: (quality) unm_m179<m179> (AB) ZDB-PUB-060503-2
- unm_m204: (quality) unm_m204<m204> (AB) ZDB-PUB-060503-2
- unm_m374: (quality) unm_m374<m374> (AB) ZDB-PUB-060503-2
- unm_m449: (quality) unm_m449<m449> (AB) ZDB-PUB-060503-2
- unm_m571: (quality) unm_m571<m571> (AB) ZDB-PUB-060503-2
- unm_m741: (quality) unm_m741<m741> (AB) ZDB-PUB-060503-2
- unm_t32237: (detached from pigmented epithelial cell) unm_t32237<t32237/t32237> ZDB-PUB-101122-13
- unm_tc233b: (quality) unm_tc233b<tc233b> ZDB-PUB-060503-2; (morphology) unm_tc233b<tc233b/tc233b> ZDB-PUB-970210-32
- unm_tc249b: (quality) unm_tc249b<tc249b> ZDB-PUB-060503-2; (decreased pigmentation) unm_tc249b<tc249b/tc249b> ZDB-PUB-970210-32
- unm_te374b: (decreased pigmentation) unm_te374b<te374b/te374b> ZDB-PUB-970210-32
- unm_tf241: (decreased pigmentation) unm_tf241<tf241/tf241> ZDB-PUB-970210-32
- unm_tg203b: (decreased pigmentation) unm_tg203b<tg203b/tg203b> ZDB-PUB-970210-32; (quality) unm_tg203b<tg203b> ZDB-PUB-060503-2
- unm_ti205: (decreased pigmentation) unm_ti205<ti205/ti205> ZDB-PUB-970210-32; (unpigmented) unm_ti205<ti205/ti205> ZDB-PUB-970210-32; (quality) unm_ti205<ti205> ZDB-PUB-060503-2
- unm_tq1: (decreased pigmentation) unm_tq1<tq1/tq1> ZDB-PUB-970210-32; (quality) unm_tq1<tq1> ZDB-PUB-060503-2
- unm_ts236: (decreased pigmentation) unm_ts236<ts236/ts236> ZDB-PUB-970210-32
- unm_tv49a: (decreased pigmentation) unm_tv49a<tv49a/tv49a> ZDB-PUB-970210-32
- unm_tz249: (decreased pigmentation) unm_tz249<tz249/tz249> ZDB-PUB-970210-32; (unpigmented) unm_tz249<tz249/tz249> ZDB-PUB-970210-32
- unm_tz294: (decreased pigmentation) unm_tz294<tz294/tz294> ZDB-PUB-970210-32
- vhl (von Hippel-Lindau tumor suppressor): (increased thickness) vhl<hu2117/hu2117>; y1Tg ZDB-PUB-190303-9
- vps11 (VPS11 core subunit of CORVET and HOPS complexes): (chromatin condensed) vps11<wsu1/wsu1> (AB) ZDB-PUB-110221-23; (melanocyte immature) vps11<wsu1/wsu1> (AB) ZDB-PUB-110221-23; (morphology) vps11<wsu1/wsu1> (AB) ZDB-PUB-110221-23; 2 more
- vps16 (VPS16 core subunit of CORVET and HOPS complexes): (decreased pigmentation) vps16<wsu4/wsu4> (AB) ZDB-PUB-240713-22; (decreased pigmentation) AB + CRISPR1-vps16 ZDB-PUB-210504-13
- vps39 (VPS39 subunit of HOPS complex): (morphology) vps39<t20290/t20290> ZDB-PUB-071219-18; (vesicle present) vps39<t20290/t20290> ZDB-PUB-071219-18; (melanocyte colorless) vps39<t20290/t20290> ZDB-PUB-071219-18; 8 more
- vps41 (VPS41 subunit of HOPS complex): (decreased pigmentation) WT + CRISPR1-vps41 ZDB-PUB-210326-10
- wsh: (morphology) wsh<tm132e/tm132e> ZDB-PUB-970210-32; (morphology) wsh<tm141/tm141> ZDB-PUB-970210-32; (quality) wsh<tm132e/tm132e> ZDB-PUB-060503-2; 1 more
- yap1 (Yes1 associated transcriptional regulator): (decreased amount) mw50Tg + MO1-yap1 + MO4-tp53 ZDB-PUB-140513-490; (absent) yap1<mw69/mw69> ZDB-PUB-150726-2; (absent) yap1<mw48/mw48> ZDB-PUB-150726-2; 2 more
- zic1 (zic family member 1 (odd-paired homolog, Drosophila)): (mislocalised) WT + MO4-zic1 ZDB-PUB-090622-3
- znf503 (zinc finger protein 503): (split) WT + MO1-znf503 ZDB-PUB-090204-20
- znf703 (zinc finger protein 703): (split) WT + MO1-znf703 ZDB-PUB-090204-20
